GO term: saccharopine dehydrogenase (NADP+, L-lysine-forming) activity
Species: Xenopus laevis
Database: Gene Ontology annotations
Description: Catalysis of the reaction: L-saccharopine + H2O + NADP+ = 2-oxoglutarate + L-lysine + H+ + NADPH.
Identifier: GO:0047130
Parent terms: is a saccharopine dehydrogenase activity
Aspect: molecular function
Evidence codes: IEA electronic annotation

Genes annotated directly (1):
- aass.L (aminoadipate-semialdehyde synthase L homeolog): enables, IEA
